diacylglyceride transfer activity
Macaca mulatta, Gene Ontology annotations

Directly binding to diacylglyceride and delivering it either to an acceptor molecule or to a specific location.

Identifier: GO:0140337
Synonyms: diacylglyceride carrier activity
Parent terms: is a lipid transfer activity
Aspect: molecular function
Evidence codes: IEA electronic annotation

Genes annotated directly (1):
- PLTP (phospholipid transfer protein): enables, IEA
